Beet mosaic virus: curated Gene Ontology annotations
Source: UniProt-GOA
Evidence codes: ISS sequence or structural similarity

host cell cytoplasm (cellular component, GO:0030430)
- Q6XW15 (Genome polyprotein): located in, ISS

host cell cytoplasmic vesicle (cellular component, GO:0044161)
- Q6XW15: located in, ISS

host cell nucleus (cellular component, GO:0042025)
- Q6XW15: located in, ISS
